# DG(22:4n6/0:0/18:3n3)

Organism: Homo sapiens
Source: Harmonizome dataset HMDB Metabolites of Enzymes
Set type: metabolite
Association: protein-metabolite associations by manual literature curation
Measurement: association by literature curation

Genes (108):
- LIPF (lipase F, gastric type)
- PLPP1 (phospholipid phosphatase 1)
- PRKD1 (protein kinase D1)
- CIT (citron rho-interacting serine/threonine kinase)
- CHPT1 (choline phosphotransferase 1)
- ARAF (A-Raf proto-oncogene, serine/threonine kinase)
- ROCK2 (Rho associated coiled-coil containing protein kinase 2)
- PRKCA (protein kinase C alpha)
- LIPC (lipase C, hepatic type)
- CDC42BPB (CDC42 binding protein kinase beta)
- CDC42BPG (CDC42 binding protein kinase gamma)
- PLCD3 (phospholipase C delta 3)
- PLEKHM1 (pleckstrin homology and RUN domain containing M1)
- ARHGAP45 (Rho GTPase activating protein 45)
- ARHGEF2 (Rho/Rac guanine nucleotide exchange factor 2)
- PLCG2 (phospholipase C gamma 2)
- TRPC3 (transient receptor potential cation channel subfamily C member 3)
- PNLIP (pancreatic lipase)
- CDS1 (CDP-diacylglycerol synthase 1)
- PRKCI (protein kinase C iota)
- MOGAT2 (monoacylglycerol O-acyltransferase 2)
- PRKCE (protein kinase C epsilon)
- RAF1 (Raf-1 proto-oncogene, serine/threonine kinase)
- ARHGAP29 (Rho GTPase activating protein 29)
- PLCB4 (phospholipase C beta 4)
- DGKD (diacylglycerol kinase delta)
- PLPP3 (phospholipid phosphatase 3)
- MOGAT1 (monoacylglycerol O-acyltransferase 1)
- RASGRP4 (RAS guanyl releasing protein 4)
- TNS2 (tensin 2)
- BRAF (B-Raf proto-oncogene, serine/threonine kinase)
- CDC42BPA (CDC42 binding protein kinase alpha)
- RASGRP2 (RAS guanyl releasing protein 2)
- PGS1 (phosphatidylglycerophosphate synthase 1)
- DGKG (diacylglycerol kinase gamma)
- PRKCQ (protein kinase C theta)
- LIPE (lipase E, hormone sensitive type)
- PLCE1 (phospholipase C epsilon 1)
- PCYT1A (phosphate cytidylyltransferase 1A, choline)
- PRKD3 (protein kinase D3)
- RASSF1 (Ras association domain family member 1)
- PLPP2 (phospholipid phosphatase 2)
- VAV3 (vav guanine nucleotide exchange factor 3)
- PNPLA4 (patatin like domain 4, phospholipase and triacylglycerol lipase)
- UNC13C (unc-13 homolog C)
- PNLIPRP3 (pancreatic lipase related protein 3)
- DGKA (diacylglycerol kinase alpha)
- RAPGEF2 (Rap guanine nucleotide exchange factor 2)
- PLEKHM3 (pleckstrin homology domain containing M3)
- DGAT2 (diacylglycerol O-acyltransferase 2)
- DGKK (diacylglycerol kinase kappa)
- RASGRP1 (RAS guanyl releasing protein 1)
- DAGLA (diacylglycerol lipase alpha)
- PRKD2 (protein kinase D2)
- CEL (carboxyl ester lipase)
- UNC13A (unc-13 homolog A)
- PLCB2 (phospholipase C beta 2)
- DGAT2L6 (diacylglycerol O-acyltransferase 2 like 6)
- PRKCZ (protein kinase C zeta)
- CDIPT (CDP-diacylglycerol--inositol 3-phosphatidyltransferase)
- SGMS2 (sphingomyelin synthase 2)
- PNLIPRP1 (pancreatic lipase related protein 1)
- AGK (acylglycerol kinase)
- PLCH1 (phospholipase C eta 1)
- GMIP (GEM interacting protein)
- DAGLB (diacylglycerol lipase beta)
- PRKCD (protein kinase C delta)
- CDS2 (CDP-diacylglycerol synthase 2)
- LIPG (lipase G, endothelial type)
- PRKCB (protein kinase C beta)
- SGMS1 (sphingomyelin synthase 1)
- PRKCG (protein kinase C gamma)
- MYO9B (myosin IXB)
- SLC27A1 (solute carrier family 27 member 1)
- AKAP13 (A-kinase anchoring protein 13)
- PLCB1 (phospholipase C beta 1)
- PLCB3 (phospholipase C beta 3)
- PITPNM1 (phosphatidylinositol transfer protein membrane associated 1)
- DGKI (diacylglycerol kinase iota)
- PNPLA3 (patatin like domain 3, 1-acylglycerol-3-phosphate O-acyltransferase)
- PLCG1 (phospholipase C gamma 1)
- STAC3 (SH3 and cysteine rich domain 3)
- PLCZ1 (phospholipase C zeta 1)
- MOGAT3 (monoacylglycerol O-acyltransferase 3)
- PRKCH (protein kinase C eta)
- LPL (lipoprotein lipase)
- ARHGEF28 (Rho guanine nucleotide exchange factor 28)
- ROCK1 (Rho associated coiled-coil containing protein kinase 1)
- DGKE (diacylglycerol kinase epsilon)
- GAL3ST1 (galactose-3-O-sulfotransferase 1)
- KSR2 (kinase suppressor of ras 2)
- AWAT1 (acyl-CoA wax alcohol acyltransferase 1)
- DGKH (diacylglycerol kinase eta)
- PLCD1 (phospholipase C delta 1)
- DGAT1 (diacylglycerol O-acyltransferase 1)
- DGKB (diacylglycerol kinase beta)
- TRPC6 (transient receptor potential cation channel subfamily C member 6)
- DEF8 (differentially expressed in FDCP 8 homolog)
- UNC13B (unc-13 homolog B)
- PNLIPRP2 (pancreatic lipase related protein 2 (gene/pseudogene))
- TRPC7 (transient receptor potential cation channel subfamily C member 7)
- VAV2 (vav guanine nucleotide exchange factor 2)
- PLCH2 (phospholipase C eta 2)
- KSR1 (kinase suppressor of ras 1)
- PLCD4 (phospholipase C delta 4)
- DGKQ (diacylglycerol kinase theta)
- PNPLA2 (patatin like domain 2, triacylglycerol lipase)
- AWAT2 (acyl-CoA wax alcohol acyltransferase 2)

Link: http://www.hmdb.ca/metabolites/HMDB56353
